Organism: Schizosaccharomyces pombe
Source: Gene Ontology annotations
Aspect: molecular function
Evidence codes: ISO sequence orthology

Genes annotated directly (1):
- rft1 (Man5GlcNac2-PP-Dol translocation protein Rft1): enables, ISO

GO term: glycolipid floppase activity
Catalysis of the movement of a glycolipid from the cytosolic to the exoplasmic leaflet of a membrane, using energy from the hydrolysis of ATP.
Identifier: GO:0034202
Synonyms: glycolipid floppase activity (cytosolic to exoplasmic leaflet)
Parent terms: is a floppase activity
